regulation of cardiac muscle cell action potential
Canis lupus familiaris, Gene Ontology annotations

Any process that modulates the frequency, rate or extent of action potential creation, propagation or termination in a cardiac muscle cell. This typically occurs via modulation of the activity or expression of voltage-gated ion channels.

Identifier: GO:0098901
Parent terms: is a regulation of action potential
Regulates: regulates cardiac muscle cell action potential
Child terms with annotated genes: regulation of AV node cell action potential (2); regulation of bundle of His cell action potential (1); regulation of Purkinje myocyte action potential (1); regulation of SA node cell action potential (1); regulation of cardiac muscle cell action potential involved in regulation of contraction (3); regulation of atrial cardiac muscle cell action potential (2); regulation of ventricular cardiac muscle cell action potential (8)
Aspect: biological process
Evidence codes: IEA electronic annotation

Genes annotated directly (1):
- SLC4A3 (solute carrier family 4 member 3): involved in, IEA

Further genes annotated to more specific terms (11):
GJA5 PKP2 CAV1 DLG1 HCN4 DSC2 RYR2 DSG2 CAV3 CTNNA3 DSP
